Organism: Homo sapiens
Source: Enrichr library Orphanet Augmented 2021
Set type: genes associated with a disease
Resource: http://www.orphadata.org/

Genes (101):
ABI2, ADAMTS9, ADCYAP1R1, ADGRB3, ADGRL3, ANK2, ASTN1, ASXL3, CADM1, CADM3, CDO1, CDR1, CHL1, CLVS2, CNTN4, CSRNP3, DCHS2, DENND2A, DMD, DOK6, DZIP1, EDNRB, EPHA3, FABP7, FAM13C,
FAT3, FREM1, GAP43, GPM6B, GRIA1, GRIA2, GRIA3, GRIA4, GUCY1A2, HFM1, IGSF11, JAM2, KALRN, KCNN3, KCNT2, LRCH2, LRFN5, LRP1B, LRRC4C, LRRTM2, LSAMP, MAGI2, MAP1B, MAPK10, MEGF10,
NLGN1, NLGN4X, NOL4, NOVA1, NPAS3, NRXN1, NTRK2, PCDH17, PDZRN4, PHYHIPL, PLP1, PLPPR4, PMP2, PPFIA2, PREX2, PROX1, PTN, PTPRD, PTPRZ1, PURG, RAB3C, RAPGEF4, RELN, ROBO2, RUFY3,
RUNX1T1, SALL1, SCN2A, SEMA6A, SEMA6D, SLC35F1, SLC6A1, SLITRK2, SOBP, SORBS1, SORCS1, SOX5, SOX6, SPARCL1, TCF4, THSD7A, TMEM200C, TRO, TRPM3, TTC28, UNC5C, WNK3, ZFHX4, ZNF423, ZNF521,
ZNF608

Gene list: Developmental and speech delay due to SOX5 deficiency ORPHA:313892
